Gene list: Secondary hyperparathyroidism (of renal origin)
Species: Homo sapiens
Database: Enrichr library PheWeb 2019
Set type: genes mapped to variants associated with a trait
Resource: http://pheweb.sph.umich.edu/

Genes (22):
CD180, DCBLD2, EPAS1, FGFR2, GOT2, HLA-DQB1, INHBB, INPP1, KCNMA1, LMO3, LRCH1, MAF, MRPL39, MYO1B, NOX3, NT5C1B, OSBPL3, PKN2, RP11-105C20.2, SLC39A11, SMC2, TUSC1
